Organism: Oryza sativa
Source: Plant Cell Marker DataBase
Tissue: shoot system meristem

Markers, experimental evidence (1):
- LOC_Os03g11600: PMID 12506001, 14729915

Cell type: carpel anlagen, shoot system meristem
Plant Ontology: PO:0006005
